Human mastadenovirus F fiber (gene: L5)
Homo sapiens, Enrichr library Virus-Host PPI P-HIPSTer 2020

Set type: human proteins that interact, or are predicted to interact, with a virus or viral protein
Resource: http://phipster.org/

Genes (20):
GRB2 TBP CTNNB1 CD8A SRC YWHAG VCAM1 B2M SFN YWHAZ STAT3 SMAD3 YWHAE YWHAB ITGA4 ATM YWHAQ STAT1 YWHAH HLA-DMA
